Organism: Gallus gallus
Source: Gene Ontology annotations
Aspect: biological process
Evidence codes: IEA electronic annotation

Genes annotated directly (2):
- KDM1A (lysine demethylase 1A): involved in, IEA
- L3MBTL3 (L3MBTL histone methyl-lysine binding protein 3): involved in, IEA

GO term: negative regulation of transcription initiation-coupled chromatin remodeling
Any process that stops, prevents or reduces the frequency, rate or extent of transcription initiation-coupled chromatin remodeling.
Identifier: GO:0160217
Parent terms: is a regulation of gene expression; is a negative regulation of chromatin organization
Regulates: negatively regulates transcription initiation-coupled chromatin remodeling
